# Addison Disease

Organism: Homo sapiens
Source: DisGeNET, all sources
Class: Disease or Syndrome

Score 0.3 or more (3):
- AIRE (autoimmune regulator)
- CLEC16A (C-type lectin domain containing 16A)
- CIITA (class II major histocompatibility complex transactivator)

Score 0.1 to 0.3 (37):
ABCD1 NR0B1 GLI3 HLA-DRB1 HSD17B4 MT-CO1 MT-CO2 MT-CO3 MTHFR MT-ND1 MT-ND4 MT-ND5 MT-ND6 MT-TF MT-TH MT-TL1 MT-TQ MT-TS1 MT-TS2 MT-TW PEX1 PEX6 PEX10 PEX12 PEX13
PEX14 POMC PEX19 PEX2 PEX5 PEX3 PEX11B PEX16 TCTN3 MRPS7 PEX26 VANGL2

Score below 0.1, mostly text-mined (71):
- RBM45 (RNA binding motif protein 45)
- CRH (corticotropin releasing hormone)
- NR3C1 (nuclear receptor subfamily 3 group C member 1)
- HLA-DQA1 (major histocompatibility complex, class II, DQ alpha 1)
- NUDT10 (nudix hydrolase 10)
- REN (renin)
- PTPN22 (protein tyrosine phosphatase non-receptor type 22)
- HT (Hashimoto thyroiditis)
- CTLA4 (cytotoxic T-lymphocyte associated protein 4)
- NR5A1 (nuclear receptor subfamily 5 group A member 1)
- STAR (steroidogenic acute regulatory protein)
- MICA (MHC class I polypeptide-related sequence A)
- TPO (thyroid peroxidase)
- SGPL1 (sphingosine-1-phosphate lyase 1)
- CYP11A1 (cytochrome P450 family 11 subfamily A member 1)
- CYP21A2 (cytochrome P450 family 21 subfamily A member 2)
- HLA-B (major histocompatibility complex, class I, B)
- HLA-DOA (major histocompatibility complex, class II, DO alpha)
- HLA-DQA2 (major histocompatibility complex, class II, DQ alpha 2)
- HLA-DQB1 (major histocompatibility complex, class II, DQ beta 1)
- INS (insulin)
- MC2R (melanocortin 2 receptor)
- PRL (prolactin)
- TNF (tumor necrosis factor)
- VDR (vitamin D receptor)
- NUDT11 (nudix hydrolase 11)
- IFIH1 (interferon induced with helicase C domain 1)
- ANGPT1 (angiopoietin 1)
- ANGPT2 (angiopoietin 2)
- KLK3 (kallikrein related peptidase 3)
- VPS51 (VPS51 subunit of GARP complex)
- CD14 (CD14 molecule)
- CDKN1C (cyclin dependent kinase inhibitor 1C)
- ADAM3A (ADAM metallopeptidase domain 3A (pseudogene))
- CYP27B1 (cytochrome P450 family 27 subfamily B member 1)
- DDC (dopa decarboxylase)
- FCGR3A (Fc gamma receptor IIIa)
- FGD1 (FYVE, RhoGEF and PH domain containing 1)
- GAD2 (glutamate decarboxylase 2)
- GCG (glucagon)
- GLUL (glutamate-ammonia ligase)
- GNAO1 (G protein subunit alpha o1)
- GNAS (GNAS complex locus)
- GSTT1 (glutathione S-transferase theta 1)
- GZMB (granzyme B)
- HLA-DPB1 (major histocompatibility complex, class II, DP beta 1)
- HLA-DQB2 (major histocompatibility complex, class II, DQ beta 2)
- HSD11B1 (hydroxysteroid 11-beta dehydrogenase 1)
- HSPA4 (heat shock protein family A (Hsp70) member 4)
- IFNA4 (interferon alpha 4)
- IL2RA (interleukin 2 receptor subunit alpha)
- IL6 (interleukin 6)
- IL15 (interleukin 15)
- CXCL10 (C-X-C motif chemokine ligand 10)
- POLE (DNA polymerase epsilon, catalytic subunit)
- PROP1 (PROP paired-like homeobox 1)
- CCL2 (C-C motif chemokine ligand 2)
- STAT4 (signal transducer and activator of transcription 4)
- TM7SF2 (transmembrane 7 superfamily member 2)
- NCR1 (natural cytotoxicity triggering receptor 1)
- SH2B2 (SH2B adaptor protein 2)
- CD226 (CD226 molecule)
- NNT (nicotinamide nucleotide transhydrogenase)
- IL22 (interleukin 22)
- FOXP3 (forkhead box P3)
- UGT2B28 (UDP glucuronosyltransferase family 2 member B28)
- SAMD9 (sterile alpha motif domain containing 9)
- POLR3B (RNA polymerase III subunit B)
- BACH2 (BACH transcriptional regulator 2)
- SUMO4 (small ubiquitin like modifier 4)
- WG (Wegener granulomatosis)

UMLS: C0001403
